oxidoreductase activity, acting on NAD(P)H, quinone or similar compound as acceptor
Rattus norvegicus, Gene Ontology annotations

Catalysis of an oxidation-reduction (redox) reaction in which NADH or NADPH acts as a hydrogen or electron donor and reduces a quinone or a similar acceptor molecule.

Identifier: GO:0016655
Parent terms: is a oxidoreductase activity, acting on NAD(P)H
Child terms with annotated genes: NAD(P)H dehydrogenase (quinone) activity (10); quinone reductase (NADPH) activity (4); NADH dehydrogenase (ubiquinone) activity (18)
Aspect: molecular function
Evidence codes: IEA electronic annotation; ISO sequence orthology

Genes annotated directly (1):
- Aifm2 (AIF family member 2, ferroptosis suppressor): enables, IEA; ISO

Genes annotated directly: enables, ISO (9):
- Akr1c1 (aldo-keto reductase family 1, member C1)
- Akr1c2 (aldo-keto reductase family 1, member C2)
- Akr1c3 (aldo-keto reductase family 1, member C3)
- Aldh7a1 (aldehyde dehydrogenase 7 family, member A1)
- Cbr1 (carbonyl reductase 1)
- Cbr1l1 (carbonyl reductase 1 like 1)
- Cbr1l2 (carbonyl reductase 1 like 2)
- Dcxr (dicarbonyl and L-xylulose reductase)
- Dhrs4 (dehydrogenase/reductase 4)

Further genes annotated to more specific terms (27):
- Ndufs4 (NADH:ubiquinone oxidoreductase subunit S4)
- mt-Nd2 (NADH dehydrogenase 2, mitochondrial)
- Nqo1 (NAD(P)H quinone dehydrogenase 1)
- Ndufv1 (NADH:ubiquinone oxidoreductase core subunit V1)
- Ndufs2 (NADH:ubiquinone oxidoreductase core subunit S2)
- Nqo2 (N-ribosyldihydronicotinamide:quinone dehydrogenase 2)
- Cbr4 (carbonyl reductase 4)
- Cryz (crystallin zeta)
- mt-Nd4 (NADH dehydrogenase 4, mitochondrial)
- Ndufs7 (NADH:ubiquinone oxidoreductase core subunit S7)
- mt-Nd6 (NADH dehydrogenase 6, mitochondrial)
- Vat1 (vesicle amine transport 1)
- Rtn4ip1 (reticulon 4 interacting protein 1)
- Ndufs3 (NADH:ubiquinone oxidoreductase core subunit S3)
- Adh4 (alcohol dehydrogenase 4 (class II), pi polypeptide)
- Ndufv2 (NADH:ubiquinone oxidoreductase core subunit V2)
- Vat1l (vesicle amine transport 1-like)
- mt-Nd5 (NADH dehydrogenase 5, mitochondrial)
- mt-Nd3 (NADH dehydrogenase 3, mitochondrial)
- mt-Nd4l (NADH dehdrogenase 4L, mitochondrial)
- Ndufb7 (NADH:ubiquinone oxidoreductase subunit B7)
- Ndufa10 (NADH:ubiquinone oxidoreductase subunit A10)
- Cbr3 (carbonyl reductase 3)
- Ndufs8 (NADH:ubiquinone oxidoreductase core subunit S8)
- Ndufa10l1 (NADH dehydrogenase (ubiquinone) 1 alpha subcomplex 10-like 1)
- Ndufs1 (NADH:ubiquinone oxidoreductase core subunit S1)
- mt-Nd1 (NADH dehydrogenase 1, mitochondrial)
